DNMT1 (DNA methyltransferase 1)
Homo sapiens, ChEA3 tissue library, endocrine glands

Content: genes co-expressed with the factor in samples of this tissue

Co-expressed genes (300):
ERCC6L, NCAPG2, MCM4, RAD51AP1, SHCBP1, FEN1, RACGAP1, FANCI, MCM2, MYBL2, CEP55, KIFC1, CHAF1A, USP1, CIP2A, CDC6, NCAPH, CDKN2A, URB2, DHFR, CDCA2, CDCA4, PCNA, MCM10, SMC4,
DTL, CDCA5, TUBA1B, MCM3, SPAG5, ALYREF, NXPH2, SKA3, HASPIN, PLK4, CDCA8, FIGNL1, POLA1, ATAD2, DDX21, ANLN, TOPBP1, SACK1D, PRKDC, KIF2C, KIRREL1, TCF19, UHRF1, TICRR, CENPM,
YBX1, KPNB1, ANKRD33B, E2F1, KIF11, TPX2, RAD54B, TMPO, CCNA2, NCAPG, SET, TTK, MKI67, ZWINT, ALX4, CCNE2, LMNB2, ENO1, TUBA1C, FANCA, PARP1P1, MCM5, POLD1, MTFR2, NCAPD2,
TOP2A, JPT2, E2F8, PTGER2, CH507-236L23.2, CH507-338C24.2, GPR15, SSR3, RAD54L, FAM81A, EXO1, H2AX, ARHGAP11A, CH17-296N19.1, COLGALT1, CDC25A, YWHAZ, TMEM201, NSD2, NUP188, TMPOP2, KIF18B, ZNF367, RBBP8, KIF4A,
SEPTIN11, IPO4, POP1, RAD23B, FLNA, CDC45, PVR, C4orf46, TFDP1, PTBP1, AC013444.1, HSPA8, KIF15, KIF14, PTDSS1, IRAK1, ECT2, RP11-564D11.3, NPM1, SLC7A5, NOLC1, ZIC2, MCM6, ASPM, MASTL,
FOXM1, NYX, NUP205, ABCA12, LRP12, FOSL1, RP11-381E24.1, B4GALNT1, PKN3, GBX2, SNRPEP4, WWTR1, CENPF, SLC25A32, POLQ, KRT81, SHOX2, HS3ST3A1, LMNB1, NKX2-5, IPO5, HSP90AA1, HEATR1, CATSPERQ, WNT10B,
NCEH1, TPM3, CDK2, BAZ1B, AC243687.1, RFC5, RAD18, TNFRSF11A, DEPDC1B, TFRC, TUBB, ZNF488, RHBDL3, BCO1, TAS2R2, RP11-805F19.4, COTL1, PTBP3, KIF20B, NIBAN1, AK4, SUPT16H, SRPK1, TOMM40, EIF3B,
POLR3G, FAM111B, NUP153, MGAT5B, ULBP3, PAX2, NSUN2, MAK16, IPO9, MSANTD3, CDC25C, CUL2, MCMBP, CSE1L, NCS1, CENPU, SLBP, NRAS, STAC, KHSRP, SLC17A3, SLC25A1P5, ABCF2, ORC1, SENP1,
SNX18P7, MYBL1, WDR76, ONECUT2, SAPCD2, GNG12, PKM, LY6K, DIAPH3, XRCC3, TACC3, HELLS, DNA2, BAZ1A, KIF23, CTB-60B18.15, RP4-576H24.4, KCTD9, LRRC59, RRAS2, S100A2, EZH2, PAICSP1, GOLGA8UP, UCK2,
DDX20, MELK, PAK1IP1, NCAPD3, BATF3, RBL1, TYMS, ESPL1, NAA15, IARS1, MYH16, FJX1, ACTG1, ZNF695, CNN2P1, XPO6, TSR1, CDCA7, E2F3, MTCL3, HJURP, PHF19, RFLNB, CLIC4, CCNB2,
CENPE, ACTL8, BTBD16, PLEC, GINS1, CEP85, KIF20A, DEPDC1, ELFN2, AIDA, EXOSC10, CTD-2116N17.1, GGH, DDX18, MTHFD2, NUDT21, GPR45, CSPG5, MCM7, DZIP1L, S100A3, ODF2, RP11-697E2.6, KIF24, SLCO1B1,
MCU, CARM1, ERI1, SF3A3, DDIAS, PAK2, GTF3C4, RFC3, FANCB, HNF1B, ZNF146, GLO1, SERTAD4, PLK2, PGAM1P7, GDF1, UBE2S, TM4SF19-DYNLT2B, GNRHR2P1, RP5-903E17.2, DONSON, TAF4, FANCG, TFAP2A, LBR
